Organism: Danio rerio
Source: FishEnrichr library GO Biological Process GeneRIF
Set type: genes linked to the term through PubMed papers that mention both

Genes (10):
192346, mapk1, mapk3, mid1ip1l, mmp14a, mmp14b, myo1ea, nsmaf, ptk7b, rhoab

Gene list: actin filament reorganization (GO:0090527)
